# Striated Muscle Contraction(Mus musculus)

Organism: Mus musculus (genes given as human orthologs)
Source: Harmonizome dataset WikiPathways Pathways 2014
Set type: pathway

Genes (41):
ACTC1, MYBPC2, MYOM1, MYBPC3, MYOM2, MYH8, MYH4, TNNT1, MYL3, TNNI1, DES, MYH6, TNNI2, TNNI3, TNNC1, JSRP1, TPM3, TMOD1, ACTN2, TNNC2, MYH7, MYH1, NEB, ACTG1, ACTA2,
ACTA1, ACTN4, TNNT3, MYBPC1, SMPX, MYL9, TCAP, MYH3, MYL4, TNNT2, CASQ2, MYL2, VIM, TTN, MYL1, DMD

Link: http://www.wikipathways.org/instance/WP216_r78430
